Organism: Canis lupus familiaris
Source: miRDB v6.0
Method: targets predicted by MirTarget, scored from 50 to 100; a score above 80 is most likely real

Predicted targets, score 80 to 90 (46):
- ABHD2 (abhydrolase domain containing 2, acylglycerol lipase)
- AFG2A (AFG2 AAA ATPase homolog A)
- AHCYL1 (adenosylhomocysteinase like 1)
- AKAP12 (A-kinase anchoring protein 12)
- APOL6 (apolipoprotein L6)
- APPBP2 (amyloid beta precursor protein binding protein 2)
- ARID5B (AT-rich interaction domain 5B)
- ATP11C (ATPase phospholipid transporting 11C)
- AZIN1 (antizyme inhibitor 1)
- CCNY (cyclin Y)
- CD226 (CD226 molecule)
- CDKL1 (cyclin dependent kinase like 1)
- CPEB2 (cytoplasmic polyadenylation element binding protein 2)
- CPT1A (carnitine palmitoyltransferase 1A)
- CRYZ (crystallin zeta)
- EBF1 (EBF transcription factor 1)
- FGF12 (fibroblast growth factor 12)
- GRM8 (glutamate metabotropic receptor 8)
- IFGGB1 (T-cell-specific guanine nucleotide triphosphate-binding protein 2)
- ING2 (inhibitor of growth family member 2)
- INHBC (inhibin subunit beta C)
- ITGBL1 (integrin subunit beta like 1)
- LUC7L3 (LUC7 like 3 pre-mRNA splicing factor)
- MAPK8 (mitogen-activated protein kinase 8)
- NPC1 (NPC intracellular cholesterol transporter 1)
- NUFIP2 (nuclear FMR1 interacting protein 2)
- OTUD7B (OTU deubiquitinase 7B)
- PHACTR2 (phosphatase and actin regulator 2)
- POLR3G (RNA polymerase III subunit G)
- PRSS12 (serine protease 12)
- RSPRY1 (ring finger and SPRY domain containing 1)
- SEC24C (SEC24 homolog C, COPII coat complex component)
- SIRT6 (sirtuin 6)
- SLC25A16 (solute carrier family 25 member 16)
- SLC25A25 (solute carrier family 25 member 25)
- SLC26A7 (solute carrier family 26 member 7)
- SLC39A8 (solute carrier family 39 member 8)
- SLU7 (SLU7 homolog, splicing factor)
- SPCS1 (signal peptidase complex subunit 1)
- TBC1D15 (TBC1 domain family member 15)
- TMEM86A (transmembrane protein 86A)
- TSC22D2 (TSC22 domain family member 2)
- TTC23L (tetratricopeptide repeat domain 23 like)
- ZC3H11D (zinc finger CCCH-type containing 11D)
- ZFP36L1 (ZFP36 ring finger protein like 1)
- ZNF516 (zinc finger protein 516)

Predicted targets, score 90 to 100 (18):
- ABCA1 (ATP binding cassette subfamily A member 1)
- B3GALT2 (beta-1,3-galactosyltransferase 2)
- CACNA1C (calcium voltage-gated channel subunit alpha1 C)
- CADM2 (cell adhesion molecule 2)
- KCNMA1 (potassium calcium-activated channel subfamily M alpha 1)
- NIPAL4 (NIPA like domain containing 4)
- PDGFRA (platelet derived growth factor receptor alpha)
- PI4K2A (phosphatidylinositol 4-kinase type 2 alpha)
- PIM1 (Pim-1 proto-oncogene, serine/threonine kinase)
- PLAAT1 (phospholipase A and acyltransferase 1)
- RAP2A (RAP2A, member of RAS oncogene family)
- RASEF (RAS and EF-hand domain containing)
- RB1CC1 (RB1 inducible coiled-coil 1)
- RPS6KB1 (ribosomal protein S6 kinase B1)
- SGCB (sarcoglycan beta)
- TTC28 (tetratricopeptide repeat domain 28)
- YWHAH (tyrosine 3-monooxygenase/tryptophan 5-monooxygenase activation protein eta)
- ZNF281 (zinc finger protein 281)

Transcript models since retired from RefSeq, score 80 or more (77):
XM_005627842, XM_014119108, XM_014108301, XM_014112605, XM_005620894, XM_005635352, XM_014108542, XM_014112907, XM_014117985, XM_014121374, XM_014112603, XM_005627039, XM_014112226, XM_014108544, XM_005636806, XM_014117435, XM_005639846, XM_005639377, XM_005638474, XM_005615333, XM_014108543, XM_014112606, XM_014122367, XM_005627037, XM_851678,
XM_535673, XM_005622275, XM_014121236, XM_005627035, XM_005636388, XM_014108899, XM_535503, XM_005639378, XM_014118509, XM_846412, XM_014111060, XM_005618027, XM_014122362, XM_005615305, XM_005641885, XM_014109378, XM_005615822, XM_014108546, XM_005627034, XM_014111065, XM_005639233, XM_014112602, XM_005628793, XM_005636389, XM_014116657,
XM_014112604, XM_014119177, XM_014112601, XM_003434511, XM_005637973, XM_014118027, XM_014108298, XM_005629491, XM_014106251, XM_005639235, XM_005616936, XM_014108297, XM_014118897, XM_005629490, XM_014112600, XM_005615330, XM_005615303, XM_848259, XM_014112608, XM_005619039, XM_854475, XM_014108545, XM_014118028, XM_014108292, XM_845041,
XM_005615301, XM_005625920

microRNA: cfa-miR-33b
